# fatal familial insomnia

Organism: Homo sapiens
Source: DISEASES (Jensen lab), knowledge channel; confidence from 1 to 5

A prion disease that is characterized by insomnia, hallucinations, dementia and death, located in the brain.

Genes annotated directly (1):
- PRNP (prion protein (Kanno blood group)): confidence 4, AmyCo

Identifier: DOID:0050433
Synonyms: familial fatal insomnias; FFI
Parent terms: is a prion disease; is a Sleep Initiation and Maintenance Disorders
